cytoplasmic exosome (RNase complex)
Macaca mulatta, Gene Ontology annotations

A ribonuclease complex that has 3-prime to 5-prime processive hydrolytic exoribonuclease activity producing 5-prime-phosphomonoesters. Participates in a multitude of cellular RNA processing and degradation events preventing nuclear export and/or translation of aberrant RNAs. Restricted to processing linear and circular single-stranded RNAs (ssRNA) only. RNAs with complex secondary structures may have to be unwound or pre-processed by co-factors prior to entering the complex, esp if the 3-prime end is structured.

Identifier: GO:0000177
Synonyms: cytoplasmic exosome (ribonuclease complex); cytoplasmic exosome multienzyme ribonuclease complex; prokaryotic exosome multienzyme ribonuclease complex
Parent terms: is a exosome (RNase complex); part of cytoplasm
Aspect: cellular component
Evidence codes: IBA biological aspect of ancestor; IEA electronic annotation

Genes annotated directly (3):
- CARHSP1 (calcium regulated heat stable protein 1): colocalizes with, IEA
- DIS3L (DIS3 like exosome 3'-5' exoribonuclease): part of, IBA; IEA
- EXOSC3 (exosome component 3): part of, IBA; IEA

Genes annotated directly: part of, IBA (9):
- EXOSC1 (exosome component 1)
- DIS3 (DIS3 homolog, exosome endoribonuclease and 3'-5' exoribonuclease)
- EXOSC9 (exosome component 9)
- EXOSC5 (exosome component 5)
- A0A5F7ZBM1
- EXOSC4 (exosome component 4)
- EXOSC8 (exosome component 8)
- EXOSC2 (exosome component 2)
- EXOSC7 (exosome component 7)
